Organism: Homo sapiens
Source: Harmonizome
Chemical-gene interactions curated from literature

Ambenonium Chloride: APP
  A symmetrical oxalamide-based bis-quaternary ammonium salt having ethyl and 2-chlorobenzyl groups attached to the nitrogens. (Chemical Entities of Biological Interest Ontology, CHEBI_2628)
4-chloro-N-(2-((5-trifluoromethyl-2-pyridyl)sulfonyl)ethyl)benzamide: PPARD
4,4,',4'',4'''-(carbonylbis(imino-5,1,3-benzenetriylbis(carbonylimino)))tetrakis(benzene-1,3-disulfonate): GNAS, GPBAR1, MAPK1, MAPK3
2-ethylhexanoic acid: FABP3, PPARA, PPARD, PPARG, SLC27A1
9,10-dihydroxy-12-octadecenoic acid: PPARG
2-nitrophenyl selenocyanic acid: XPA
carbidopa, levodopa drug combination: DDC, PRL
Tranexamic Acid: BAX, BCL2, CASP3, CASP9, PARP1
1,2,4-triazolo(1,5-c)pyrimidine: ADORA2A
14,15-eicosa-5-enoic acid: EGFR
glucosamine 6-phosphate: CEBPA, PPARG, SREBF1
naphthenic acid: AR, ESR1
prostaglandin B1: UGT1A1, UGT1A10, UGT1A9, UGT2B7
  A prostaglandins B that has formula C20H32O4. (Chemical Entities of Biological Interest Ontology, CHEBI_27624)
2,3-bis(palmitoyloxy)-2-propyl-N-palmitoyl-cysteinyl-seryl-seryl-asparaginyl-alanine: CD40
1-(4-(1-(2,6-difluorobenzyl)-5-((dimethylamino)methyl)-3-(6-methoxypyridazin-3-yl)-2,4-dioxo-1,2,3,4-tetrahydrothieno(2,3-d)pyrimidin-6-yl)phenyl)-3-methoxyurea: GNRHR
Vanilmandelic Acid: SLC22A8
aflatoxin B1-DNA adduct: CYP2A13, GSTM1
3,4,5-trihydroxy-2--methoxy-8,8-dimethyl-N-(hexahydro-2-oxo-6-(cyclohexylcarbonyl)oxy-2H-azepin-3-yl)non-6-enamide: EIF2S1, METAP1, METAP2, NPM1, RPSA, YWHAG
3-(4-(4-((1-(2-chlorophenyl)ethoxy)carbonyl amino)-3-methyl-5-isoxazolyl) benzylsulfanyl) propanoic acid: IL6
2-amino-4-methylthio-3-butenoic acid: MAT1A, MAT2A
Vitamin B 6: APOB, CRP, IL6R
ethyl acetate: CCL5, CSF2, DRD1, NFKB1, RELA
spiro(imidazo-(1,2-a)pyridine-3,2-indan)-2(3H)-one: APP
acetohydroxamic acid: MMP12
4557 W: PTGS2
1,4-dihydroxy-2-naphthoic acid: GPR35
  A naphthoic acid that is 2-naphthoic acid substituted by hydroxy groups at positions 1 and 4. (Chemical Entities of Biological Interest Ontology, CHEBI_18094)
calcium bicarbonate: FGF23
1,6-Bis(4-(4-amino-3-hydroxyphenoxy)phenyl)diamantane: ANXA5, CASP3
2H-Benzo(a)quinolizin-2-ol, 2-Ethyl-1,3,4,6,7,11b-hexahydro-3-isobutyl-9,10-dimethoxy-: SLC18A2, SLC6A4
N-(2,4-di-tert-butyl-5-hydroxyphenyl)-4-oxo-1,4-dihydroquinoline-3-carboxamide: CFTR

Collection: CTD Gene-Chemical Interactions
